# alpha thalassemia-X-linked intellectual disability syndrome

Organism: Homo sapiens
Source: DISEASES (Jensen lab), knowledge channel; confidence from 1 to 5

A syndrome characterized by a variable phenotype including distinctive craniofacial features, genital anomalies, hypotonia, and mild-to-profound developmental delay or intellectual disability, and alpha thalassemia that has material basis in mutation in the ATRX gene on Xq21.

Genes annotated directly (1):
- ATRX (ATRX chromatin remodeler): confidence 5, MedlinePlus

Identifier: DOID:0110030
Synonyms: alpha-thalassemia/intellectual disability syndrome; alpha-thalassemia-mental retardation syndrome, nondeletion type; alpha-thalassemia mental retardation syndrome, non deletion type, X-linked; alpha-thalassemia-mental retardation syndrome, nondeletion type, X-linked; alpha-thalassemia-mental retardation, X-linked; Alpha-thalassemia X-linked mental retardation syndrome
Parent terms: is a X-linked dominant disease; is a alpha thalassemia; is a syndrome; is a X-Linked Intellectual Developmental Disorders
